AF-2 domain binding
Rattus norvegicus, Gene Ontology annotations

Binding to an AF-2 protein domain, a highly conserved ligand-dependent transactivation domain which is essential for receptor-mediated transcriptional activation.

Identifier: GO:0050682
Parent terms: is a protein domain specific binding
Aspect: molecular function
Evidence codes: IEA electronic annotation; ISO sequence orthology; ISS sequence or structural similarity

Genes annotated directly (4):
- Zfp653 (zinc finger protein 653): enables, IEA; ISO
- Nr0b1 (nuclear receptor subfamily 0, group B, member 1): enables, ISO
- Esrrg (estrogen-related receptor gamma): enables, ISS
- Ppargc1b (PPARG coactivator 1 beta): enables, ISS; ISO
